autosomal recessive nonsyndromic deafness 68
Homo sapiens, Rat Genome Database disease ontology annotations

An autosomal recessive nonsyndromic deafness that has material basis in mutation in the S1PR2 gene on chromosome 19p13.

Identifier: DOID:0110519
Synonyms: autosomal recessive deafness 68; AUTOSOMAL RECESSIVE NONSYNDROMIC HEARING LOSS 68; DFNB68; S1PR2-RELATED CONDITION
Parent terms: is a autosomal recessive nonsyndromic deafness
Evidence codes: EXP inferred from experiment; IAGP association of genotype and phenotype; ISS sequence or structural similarity

Genes annotated directly (1):
- S1PR2 (sphingosine-1-phosphate receptor 2): EXP from CTD; IAGP from OMIM; IAGP from ClinVar PMID:24033266; 4 more
